# ILshVL

Organism: Caenorhabditis elegans
Source: Alliance of Genome Resources curated wild-type expression

Inner labial sheath

Genes expressed here (3):
- nhr-67 (Nuclear hormone receptor family member nhr-67): (Nematoda Life Stage, in situ reporter) PMID:19641012
- inx-13 (Innexin): (Nematoda Life Stage, in situ reporter) PMID:19621339
- ptr-10 (SSD domain-containing protein): (Nematoda Life Stage, in situ reporter) PMID:18508862

Identifier: WBbt:0004525
Parent terms: is a IL sheath cell; part of IL sensillum ventral left; part of anterior ganglion (ant)
